deposit
Homo sapiens, Harmonizome dataset GeneRIF Biological Term Annotations

Set type: biological term
Association: gene-biological term associations from literature-supported statements describing functions of genes
Measurement: association by literature curation

Genes (17):
PTGS1, C3, CFB, LYZ, CFH, LAMA1, SUPT16H, IAPP, FN1, HLA-B, COL4A1, PRMT1, CARD11, JAG1, APP, C1QTNF5, B2M
